Organism: Saccharomyces cerevisiae S288C
Source: Alliance of Genome Resources disease annotations
Evidence codes: IEA electronic annotation; ISS sequence or structural similarity

Associated genes (1):
- FIG4 (phosphatidylinositol-3,5-bisphosphate 5-phosphatase): implicated via orthology, IEA based on FIG4 (Hsa), Fig4 (Mmu) | implicated, ISS based on FIG4 (Hsa) PMID:37509182

Disease: Yunis-Varon syndrome
A syndrome characterized by skeletal defects, including cleidocranial dysplasia and digital anomalies, and severe neurologic involvement with neuronal loss. Enlarged cytoplasmic vacuoles are found in neurons, muscle, and cartilage. It is usually lethal in infancy and has material basis in homozygous or compound heterozygous mutation in the FIG4 gene on chromosome 6q21.
Identifier: DOID:0060589
Synonyms: cleidocranial dysplasia-micrognathia-absent thumbs syndrome; cleidocranial dysplasia with micrognathia, absent thumbs, and distal aphalangia; YVS
Parent terms: is a autosomal recessive disease; is a cleidocranial dysplasia; is a ectodermal dysplasia; is a syndrome; is a Micrognathism; is a Congenital Limb Deformities
